# Charcot-Marie-Tooth disease type 1D

Organism: Rattus norvegicus
Source: Rat Genome Database disease ontology annotations
Evidence codes: ISO sequence orthology

A Charcot-Marie-Tooth disease type 1 that has material basis in mutation in the early growth response gene-2 (EGR2).

Genes annotated directly (1):
- Egr2 (early growth response 2): ISO from CTD; ISO from OMIM; ISO from ClinVar PMID:10369870

Identifier: DOID:0110150
Synonyms: Charcot-Marie-Tooth disease, demyelinating, Type 1D; Charcot-Marie-Tooth Neuropathy, Type 1D; CMT1D; hereditary motor and sensory neuropathy 1D; HMSN 1D; HMSN1D
Parent terms: is a Charcot-Marie-Tooth disease type 1; is a autosomal dominant disease
